Organism: Macaca mulatta
Source: Gene Ontology annotations
Aspect: biological process
Evidence codes: IBA biological aspect of ancestor; IEA electronic annotation

Genes annotated directly (2):
- SLC38A9 (solute carrier family 38 member 9): involved in, IBA; IEA
- SLC38A2 (solute carrier family 38 member 2): involved in, IBA; IEA

Genes annotated directly: involved in, IBA (16):
- SLC7A13 (solute carrier family 7 member 13)
- SLC7A7 (solute carrier family 7 member 7)
- SLC7A11 (solute carrier family 7 member 11)
- SLC38A11 (solute carrier family 38 member 11)
- SLC36A4 (solute carrier family 36 member 4)
- SLC7A6 (solute carrier family 7 member 6)
- SLC38A8 (solute carrier family 38 member 8)
- SLC38A4 (solute carrier family 38 member 4)
- SLC7A9 (solute carrier family 7 member 9)
- SLC38A3 (solute carrier family 38 member 3)
- SLC7A5 (solute carrier family 7 member 5)
- SLC38A1 (solute carrier family 38 member 1)
- SLC38A6 (solute carrier family 38 member 6)
- SLC7A8 (solute carrier family 7 member 8)
- SLC38A7 (solute carrier family 38 member 7)
- SLC38A10 (solute carrier family 38 member 10)

Genes annotated directly: involved in, IEA (4):
- SLC6A9 (solute carrier family 6 member 9)
- SLC7A4 (solute carrier family 7 member 4)
- SLC7A14 (solute carrier family 7 member 14)
- SLC25A45 (solute carrier family 25 member 45)

Further genes annotated to more specific terms (60):
SLC1A7, SLC22A2, SLC22A4, SLC1A2, SLC1A3, TTYH3, SLC66A1, SLC3A1, CTNS, LRRC8B, TSPO2, SLC25A38, SLC6A5, SLC16A2, SLC25A15, SLC7A10, SLC7A2, SLC25A13, SLC6A6, CLTRN, TMEM44, SLC47A1, SLC17A7, SLC3A2, LRRC8E,
SLC36A3, LRRC8D, SLC1A1, SLC66A1L, SLC17A6, SFXN1, TTYH1, LRRC8C, SLC25A29, SLC25A22, SLC25A2, SLC36A2, MFSD12, SLC6A19, SLC1A5, SLC7A3, SLC43A2, SLC7A1, SLC43A1, CLN3, SFXN3, SLC6A20, SLC6A7, SLC1A4, SLC25A18,
SLC25A12, ACE2, SLC36A1, SLC6A14, SLC38A5, SLC1A6, LRRC8A, SLC17A8, TTYH2, SLC15A4

GO term: amino acid transmembrane transport
The process in which an amino acid is transported across a membrane.
Identifier: GO:0003333
Synonyms: amino acid membrane transport
Parent terms: is a amino acid transport; is a transmembrane transport
Child terms with annotated genes: aspartate transmembrane transport (16); amino acid transmembrane export from vacuole (4); vacuolar amino acid transmembrane transport (3); proline transmembrane transport (6); D-alanine transmembrane transport (1); D-serine transmembrane transport (1); amino acid import across plasma membrane (34); serine import into mitochondrion (2); L-alpha-amino acid transmembrane transport (55); asparagine transmembrane transport (1); glycine import into mitochondrion (1); basic amino acid transmembrane transport (17)
